Organism: Caenorhabditis elegans
Source: Gene Ontology annotations
Aspect: biological process
Evidence codes: IBA biological aspect of ancestor

Genes annotated directly (1):
- pnp-1 (Purine nucleoside phosphorylase): involved in, IBA

GO term: inosine catabolic process
The chemical reactions and pathways resulting in the breakdown of inosine, hypoxanthine riboside, a nucleoside found free but not in combination in nucleic acids except in the anticodons of some tRNAs.
Identifier: GO:0006148
Synonyms: inosine breakdown; inosine catabolism; inosine degradation
Parent terms: is a inosine metabolic process; is a purine ribonucleoside catabolic process
